KCNF1 (Homo sapiens): relations recorded in curated interaction databases

KCNF1 interacts with ALOX15B (IntAct/BioGRID) [PMID 32296183]; ATP2A3 (BioGRID) [PMID 33961781]; CLPTM1L (IntAct/BioGRID) [PMID 32296183]; FARS2 (IntAct/BioGRID) [PMID 32296183]; GFAP (BioGRID) [PMID 33961781]; KCNB2 (BioGRID) [PMID 33961781]; KCNG3 (BioGRID/HPRD) [PMID 12060745]; KCNG4 (HPRD) [PMID 12060745]; KCNH1 (BioGRID/HPRD) [PMID 12060745]; KCNV2 (BioGRID/HPRD) [PMID 12060745]; MCL1 (IntAct/BioGRID) [PMID 32296183]; MTHFR (BioGRID) [PMID 33961781]; OPRM1 (IntAct/BioGRID) [PMID 23840749]; SERP1 (IntAct/BioGRID) [PMID 32296183]; SLC39A7 (IntAct/BioGRID) [PMID 32296183]; TCEA2 (IntAct/BioGRID) [PMID 32296183]; TRIM13 (BioGRID) [PMID 33961781]; TSPO (IntAct/BioGRID) [PMID 32296183]; USP20 (BioGRID) [PMID 33961781].